# Meningitis escherichia coli

Organism: Rattus norvegicus
Source: miEAA, MNDR mature

microRNAs (1):
rno-miR-146a-5p
